# regulation of short-term neuronal synaptic plasticity

Organism: Danio rerio
Source: Gene Ontology annotations
Aspect: biological process
Evidence codes: IBA biological aspect of ancestor; ISS sequence or structural similarity

A process that modulates short-term neuronal synaptic plasticity, the ability of neuronal synapses to change in the short-term as circumstances require. Short-term neuronal synaptic plasticity generally involves increasing or decreasing synaptic sensitivity.

Genes annotated directly (2):
- shisa9b (shisa family member 9b): involved in, ISS; IBA
- shisa9a (shisa family member 9a): involved in, ISS; IBA

Identifier: GO:0048172
Parent terms: is a regulation of neuronal synaptic plasticity
